# distal medullary amacrine neuron Dm6

Organism: Drosophila melanogaster
Source: Alliance of Genome Resources curated wild-type expression

Distal medullary wide-field amacrine neuron whose cell body is located in the ventral region of the cell body rind of the medulla. It branches extensively at the distal surface of the medulla forming a broad arbor with each branch making a distinctive bleb-type terminal in the boundary between M1 and M2 layers from which short, fine terminal branches project into M2. The arborization overlaps with both the sublayers occupied by Dm1/Dm18, and Dm14/Dm17/Dm19. The arborizations in M1/M2 are enriched in presynaptic terminals. The arbor varies in shape between cells, covering around 30-40 columns, with these areas overlapping. It is located in a intracolumnar position, in the same region as the terminals of lamina monopolar neuron L2, and more central than that of Dm1 and Dm14. There are around 30 Dm6 neurons per hemisphere.

Genes expressed here (1):
- DIP-delta (Dpr-interacting protein delta): (adult stage, in situ reporter) PMID:30467080

Identifier: FBbt:00003773
Synonyms: Dm6
Parent terms: is a distal medullary amacrine neuron
